Organism: Aspergillus nidulans FGSC A4
Source: Gene Ontology annotations
Aspect: biological process
Evidence codes: IBA biological aspect of ancestor

Genes annotated directly (1):
- ANIA_07955 (protein furG): involved in, IBA

Further genes annotated to more specific terms (1):
- tpc1

GO term: thiamine transport
The directed movement of thiamine into, out of or within a cell, or between cells, by means of some agent such as a transporter or pore. Thiamine is vitamin B1, a water soluble vitamin present in fresh vegetables and meats, especially liver.
Identifier: GO:0015888
Synonyms: thiamin transport; vitamin B1 transport
Parent terms: is a vitamin transport; is a nitrogen compound transport; is a sulfur compound transport
Child terms with annotated genes: thiamine transmembrane transport (1)
